nuclear retinoic acid receptor binding
Xenopus tropicalis, Gene Ontology annotations

Binding to a nuclear retinoic acid receptor, a ligand-regulated transcription factor belonging to the nuclear receptor superfamily.

Identifier: GO:0042974
Synonyms: RAR binding
Parent terms: is a nuclear receptor binding
Child terms with annotated genes: nuclear retinoid X receptor binding (2)
Aspect: molecular function
Evidence codes: IBA biological aspect of ancestor; IEA electronic annotation; ISS sequence or structural similarity

Genes annotated directly (4):
- cnot1 (CCR4-NOT transcription complex subunit 1): enables, ISS
- lrif1 (ligand dependent nuclear receptor interacting factor 1): enables, IEA
- med1 (mediator complex subunit 1): enables, IBA
- med1l (mediator complex subunit 1 like): enables, IBA

Further genes annotated to more specific terms (2):
nrip1, birc5
